GO term: mitogen-activated protein kinase kinase binding
Species: Bos taurus
Database: Gene Ontology annotations
Description: Binding to a mitogen-activated protein kinase kinase, a protein that can phosphorylate a MAP kinase.
Identifier: GO:0031434
Synonyms: MAPKK binding
Parent terms: is a protein kinase binding
Aspect: molecular function
Evidence codes: IBA biological aspect of ancestor; IEA electronic annotation

Genes annotated directly (2):
- TRIB3 (tribbles pseudokinase 3): enables, IBA
- TRIB2 (tribbles pseudokinase 2): enables, IBA

Genes annotated directly: enables, IEA (4):
ACE, KSR2, TAOK2, KSR1
